Curated Gene Ontology annotations of one organism
Evidence codes: EXP inferred from experiment

homoserine O-acetyltransferase activity (molecular function, GO:0004414)
- metXA (Homoserine O-acetyltransferase): enables, EXP PMID:28581482

Organism: Deferribacter desulfuricans SSM1
